Organism: Xenopus laevis
Source: Gene Ontology annotations
Aspect: biological process
Evidence codes: IEA electronic annotation; ISS sequence or structural similarity

Genes annotated directly (2):
- dgat2.L (diacylglycerol O-acyltransferase 2 L homeolog): acts upstream of or within, ISS; IEA
- gpat3.L (glycerol-3-phosphate acyltransferase 3 L homeolog): acts upstream of or within, ISS; IEA

Genes annotated directly: acts upstream of or within, IEA (8):
- awat1.L (acyl-CoA wax alcohol acyltransferase 1 L homeolog)
- awat1.S (acyl-CoA wax alcohol acyltransferase 1 S homeolog)
- dgat1.L (diacylglycerol O-acyltransferase 1 L homeolog)
- dgat2.S (diacylglycerol O-acyltransferase 2 S homeolog)
- dgat2l6.L (diacylglycerol O-acyltransferase 2-like 6 L homeolog)
- mogat1.L (monoacylglycerol O-acyltransferase 1 L homeolog)
- mogat2.2.L (monoacylglycerol O-acyltransferase 2, gene 2 L homeolog)
- mogat2.L (monoacylglycerol O-acyltransferase 2, gene 1 L homeolog)

GO term: triglyceride biosynthetic process
The chemical reactions and pathways resulting in the formation of a triglyceride, any triester of glycerol.
Identifier: GO:0019432
Synonyms: triacylglycerol biosynthesis; triacylglycerol biosynthetic process; triglyceride anabolism; triglyceride biosynthesis; triglyceride formation; triglyceride synthesis
Parent terms: is a triglyceride metabolic process; is a acylglycerol biosynthetic process
